# NRP2

Organism: Homo sapiens
Source: miEAA, NPInter mature

microRNAs (14):
- hsa-miR-544a
- hsa-miR-4270
- hsa-miR-1301-3p
- hsa-miR-3125
- hsa-miR-3117-3p
- hsa-miR-30b-3p
- hsa-miR-9-3p
- hsa-miR-3159
- hsa-miR-1205
- hsa-miR-3155a
- hsa-miR-1299
- hsa-miR-1184
- hsa-miR-149-3p
- hsa-miR-875-3p
